# Axonal loss

Organism: Homo sapiens
Source: Human Phenotype Ontology gene annotations

A reduction in the number of axons in the peripheral nervous system.

Genes with this phenotype in their diseases (21):
- RFC1 (replication factor C subunit 1): cerebellar ataxia with neuropathy and bilateral vestibular areflexia syndrome (OMIM:614575, 6/6)
- ASCC1 (activating signal cointegrator 1 complex subunit 1): spinal muscular atrophy with congenital bone fractures 2 (OMIM:616867)
- TREM2 (triggering receptor expressed on myeloid cells 2): polycystic lipomembranous osteodysplasia with sclerosing leukoencephalopathy 1 (OMIM:221770)
- ADPRS (ADP-ribosylserine hydrolase): neurodegeneration, childhood-onset, stress-induced, with variable ataxia and seizures (OMIM:618170)
- TRIP4 (thyroid hormone receptor interactor 4): spinal muscular atrophy with congenital bone fractures 1 (OMIM:616866)
- MOCS1 (molybdenum cofactor synthesis 1): sulfite oxidase deficiency due to molybdenum cofactor deficiency type A (OMIM:252150)
- SURF1 (SURF1 cytochrome c oxidase assembly factor): Charcot-Marie-Tooth disease type 4K (OMIM:616684)
- MOCS2 (molybdenum cofactor synthesis 2): sulfite oxidase deficiency due to molybdenum cofactor deficiency type B1 (OMIM:252160)
- NGLY1 (N-glycanase 1): Alacrimia-choreoathetosis-liver dysfunction syndrome (ORPHA:404454, occasional)
- PMP22 (peripheral myelin protein 22): Charcot-Marie-Tooth disease type 1E (OMIM:118300, 1/1)
- GDAP1 (ganglioside induced differentiation associated protein 1): Autosomal recessive Charcot-Marie-Tooth disease with hoarseness (ORPHA:101097, very frequent)
- NDRG1 (N-myc downstream regulated 1): Charcot-Marie-Tooth disease type 4D (OMIM:601455)
- TYROBP (transmembrane immune signaling adaptor TYROBP): polycystic lipomembranous osteodysplasia with sclerosing leukoencephalopathy 1 (OMIM:221770)
- BAG3 (BAG cochaperone 3): myofibrillar myopathy 6 (OMIM:612954)
- UBTF (upstream binding transcription factor): childhood-onset motor and cognitive regression syndrome with extrapyramidal movement disorder (OMIM:617672)
- LMNA (lamin A/C): Charcot-Marie-Tooth disease type 2B1 (ORPHA:98856, very frequent)
- GJB1 (gap junction protein beta 1): X-linked progressive cerebellar ataxia (ORPHA:1175, frequent)
- INF2 (inverted formin 2): Charcot-Marie-Tooth disease dominant intermediate E (OMIM:614455, 6/6)
- SLC12A6 (solute carrier family 12 member 6): Charcot-Marie-Tooth disease, axonal, IIa 2II (OMIM:620068, 1/1)
- FIG4 (FIG4 phosphoinositide 5-phosphatase): Charcot-Marie-Tooth disease type 4J (OMIM:611228)
- UBQLN2 (ubiquilin 2): amyotrophic lateral sclerosis type 15 (OMIM:300857)

Identifier: HP:0003447
Parent terms: is a Peripheral axonal degeneration
